Gene set: exosomes of follicle fluid
Species: Homo sapiens
Database: Enrichr library Enrichr Users Contributed Lists 2020
Set type: gene lists contributed by users
Resource: https://maayanlab.cloud/Enrichr

Genes (475):
ABCA1, ABI2, ABL2, ACKR4, ACSL3, ACTN1, ACVR1B, ACVR1C, ADAM19, ADAMTS19, ADM, ADRB1, AGO1, AGO3, AHCYL1, ALCAM, ALG9, ANKIB1, ANKRD52, ARHGEF26, ARID2, ARID3A, ARL5B, ARPP19, ASAP1,
ASCC3, ASPN, ASXL2, ATL3, ATP2A2, ATPAF1, BACH1, BAZ2B, BCAT1, BCL11A, BCL11B, BNIP2, BRAF, BRWD3, BSDC1, C1GALT1, CACNB4, CALN1, CAPRIN1, CAPRIN2, CBX5, CCDC71L, CCNF, CCNJ, CCNJL,
CDK13, CDK14, CDK6, CDV3, CECR2, CELF1, CEP350, CHD9, CLCN5, CNOT4, COIL, COL12A1, COL1A2, COL24A1, COL27A1, COXFA4, CPEB1, CPEB2, CPEB3, CPEB4, CPM, CREB1, CREBRF, CRTAP, CTNND2,
CXXC4, CYP19A1, DAB1, DBT, DCAF4, DCAF4L1, DCAF4L2, DCBLD2, DCDC2, DCUN1D3, DDI2, DDIT4, DDR2, DDX3X, DENND1B, DFFB, DGKH, DMD, DNA2, DNAJC10, DOCK5, DPP10, DST, DUSP10, DUSP5,
DYRK2, EAF1, EDEM3, EHD4, EIF4G2, ELAVL2, ELOVL6, ENAH, EPC1, EPG5, EPHA4, ERC2, ESR1, EVX2, EXOC5, FAR1, FAS, FAXC, FBXL19, FBXW2, FBXW7, FGF14, FGFR1OP2, FILIP1, FLNA,
FMN1, FMR1, FNIP1, FNIP2, FOXP2, FRAT2, FRMD4B, FRS2, FUT9, FXR1, FZD3, G3BP2, GAD2, GALNT10, GAN, GAS7, GATM, GBP1, GBP2, GBP3, GDAP2, GFRA1, GHR, GIT2, GLYCTK,
GOLGA1, GOLGA3, GOLGA4, GOLGB1, GPSM2, GRIN2B, GTF3C2, HAND1, HAS3, HDAC9, HECTD2, HELLS, HELZ, HERPUD2, HFE, HGF, HIF1AN, HIPK1, HIPK3, HMGA1, HNF1B, HOXA9, HOXC4, HSPA4L, IGF1R,
IGF2BP3, IGSF10, IKZF4, IL17RD, INHBB, INTS2, INTS6, INTU, IRS2, ITGA5, ITGB3, ITGB6, ITGB8, KBTBD8, KCNA1, KCNJ2, KCNQ4, KDM3A, KHDRBS3, KHNYN, KIAA0040, KIAA1958, KLF4, KMT2C, KMT2E,
KPNA3, KRAS, KSR2, LANCL3, LBR, LIN28B, LINGO1, LIPH, LMBRD2, LNPEP, LPP, LRCH1, LRIG2, LRRC1, LRRC2, LRRK2, MAGI2, MAP1B, MAP2, MAP4K2, MAPK6, MARK1, MAT2A, MED13L, MEF2C,
MEIS2, MEMO1, METTL14, MFHAS1, MIB1, MIER3, MMP16, MMS19, MON2, MORC3, MPRIP, MSL2, MSRB3, MTDH, MTF1, MTPN, MXD1, MYCBP, MYLIP, MYO18A, MYT1L, NAA15, NAA30, NDFIP1, NEDD4,
NEFM, NF1, NFAT5, NIPA1, NIPAL1, NLK, NOVA1, NPAS3, NRAS, NSF, NTNG1, NUS1, NXT2, ONECUT2, OSBPL11, OTUD4, OTUD6B, P2RY13, PAG1, PALLD, PALMD, PAPOLA, PAWR, PBX1, PCDH9,
PCMTD1, PCNA, PDE10A, PDS5A, PDS5B, PDZD2, PDZD8, PEX26, PFKM, PHF20L1, PHTF1, PHTF2, PIGN, PIK3C2A, PIK3CA, PIK3CB, PITPNC1, PLCXD3, PLEKHA1, PLEKHB2, PLS3, PLXDC2, POU2F1, PPARGC1B, PPP1R15B,
PPP1R3D, PRLR, PROX1, PRTG, PSD3, PTAR1, PTCH1, PTEN, PTGS2, PTPN9, PTPRD, PURB, RAB11A, RABGAP1L, RANBP9, RBFOX2, RC3H2, RCHY1, RCOR1, REST, REV3L, RFK, RFX6, RHCE, RHD,
RMDN3, RNF11, RNF125, RNF141, RNF170, RNF2, RNF217, RNF44, ROBO1, RPRD2, RPS6KB1, RSBN1, RUFY2, RUNX1T1, SALL2, SARNP, SBNO1, SCAI, SCYL3, SDR42E1, SENP5, SERF1A, SERF1B, SESN3, SESTD1,
SFXN1, SH3D19, SH3PXD2A, SHPRH, SIM1, SIRAL2, SLC12A2, SLC16A10, SLC16A14, SLC22A23, SLC24A2, SLC25A16, SLC30A4, SLC30A6, SLC30A7, SLC30A8, SLC33A1, SLC36A4, SLC38A2, SLC7A11, SLC9A2, SLCO5A1, SMAP1, SMARCAD1, SMC1A,
SNN, SNX16, SNX27, SOCS6, SORCS1, SOX6, SPRED1, SREK1IP1, SRGAP3, SSH1, SSH2, ST6GAL2, ST8SIA1, STK39, STOX2, STRBP, STRN3, STYX, SULF1, SUZ12, SYNC, SYT10, SYTL5, TAF9B, TAOK1,
TCF12, TET2, TET3, TFAP2A, TFEC, TGFBR1, TLK2, TMEM167A, TMEM255A, TMEM260, TMEM65, TMOD2, TMPPE, TNFRSF1B, TNKS2, TNRC6B, TOB1, TP53INP1, TRAK2, TRAPPC2, TRHDE, TRIM67, TRMT10A, TRPC4, TRPM3,
TSC22D2, TSHZ2, TTC13, TTL, TXNL1, UBE2K, UBE2V2, UBE2W, UBXN7, USP25, USP37, USP44, USP9X, VAMP1, VANGL2, VASH2, WASL, WDFY3, WDR20, WDR33, WNK1, WNT5A, WRNIP1, XK, XKR4,
YIPF4, YIPF6, YOD1, ZBTB10, ZBTB37, ZFC3H1, ZFHX3, ZFHX4, ZFP37, ZFP91, ZFYVE26, ZNF12, ZNF275, ZNF286A, ZNF286B, ZNF419, ZNF429, ZNF451, ZNF462, ZNF469, ZNF655, ZNF704, ZNF710, ZNF773, ZNF880
